phosphorelay sensor kinase activity
Schizosaccharomyces pombe, Gene Ontology annotations

Catalysis of the phosphorylation of a histidine residue in response to detection of an extracellular signal such as a chemical ligand or change in environment, to initiate a change in cell state or activity. The two-component sensor is a histidine kinase that autophosphorylates a histidine residue in its active site. The phosphate is then transferred to an aspartate residue in a downstream response regulator, to trigger a response.

Identifier: GO:0000155
Parent terms: is a protein histidine kinase activity; is a molecular sensor activity
Aspect: molecular function
Evidence codes: EXP inferred from experiment; IBA biological aspect of ancestor; IDA direct assay; IEA electronic annotation; IGI genetic interaction

Genes annotated directly (3):
- mak2 (phosphorelay sensor kinase Mak2): enables, IDA (happens during cellular response to oxidative stress; has input mpr1) PMID:17559414; EXP (part of positive regulation of p38MAPK cascade) PMID:20919928; IEA; IBA
- mak1 (phosphorelay sensor kinase Mak1): enables, IEA; IBA
- mak3 (phosphorelay sensor kinase Mak3): enables, IGI with mpr1 (has input mpr1; part of positive regulation of p38MAPK cascade) PMID:11758939; EXP (part of positive regulation of stress-activated MAPK cascade) PMID:20919928; IEA; IBA
